# 5-arachidonylglycerol_biosynthesis

Organism: Rattus norvegicus
Source: PANTHER Pathway, Enrichment Map gene sets
Note: members projected from human orthologs

Genes (6):
- Plcb2 (phospholipase C, beta 2)
- Lpl (lipoprotein lipase)
- Plcb3 (phospholipase C beta 3)
- Pla1a (phospholipase A1 member A)
- Plcb1 (phospholipase C beta 1)
- Dagla (diacylglycerol lipase, alpha)

Identifier: P05726
